Fabry disease
Homo sapiens, Enrichr library Rare Diseases GeneRIF Gene Lists

Set type: genes associated with a disease
Resource: https://www.ncbi.nlm.nih.gov/gene/about-generif

Genes (64):
- A4GALT (alpha 1,4-galactosyltransferase (P1PK blood group))
- ABCA1 (ATP binding cassette subfamily A member 1)
- ACE (angiotensin I converting enzyme)
- ACTN4 (actinin alpha 4)
- AGA (aspartylglucosaminidase)
- AGT (angiotensinogen)
- AGTR1 (angiotensin II receptor type 1)
- AMBP (alpha-1-microglobulin/bikunin precursor)
- CD80 (CD80 molecule)
- COL4A1 (collagen type IV alpha 1 chain)
- CRP (C-reactive protein)
- CST3 (cystatin C)
- DPP4 (dipeptidyl peptidase 4)
- G6PD (glucose-6-phosphate dehydrogenase)
- GAA (alpha glucosidase)
- GALC (galactosylceramidase)
- GBA1 (glucosylceramidase beta 1)
- GLA (galactosidase alpha)
- GRINA (glutamate ionotropic receptor NMDA type subunit associated protein 1)
- HBE1 (hemoglobin subunit epsilon 1)
- HMOX1 (heme oxygenase 1)
- HNRNPA1 (heterogeneous nuclear ribonucleoprotein A1)
- HNRNPA2B1 (heterogeneous nuclear ribonucleoprotein A2/B1)
- ICAM1 (intercellular adhesion molecule 1)
- IDUA (alpha-L-iduronidase)
- IL10 (interleukin 10)
- IL18 (interleukin 18)
- IL1A (interleukin 1 alpha)
- IL1B (interleukin 1 beta)
- IL6 (interleukin 6)
- KCNJ2 (potassium inwardly rectifying channel subfamily J member 2)
- KCNN4 (potassium calcium-activated channel subfamily N member 4)
- LAMP1 (lysosome associated membrane protein 1)
- LAMP2 (lysosome associated membrane protein 2)
- M6PR (mannose-6-phosphate receptor, cation dependent)
- MIR21 (microRNA 21)
- MMP8 (matrix metallopeptidase 8)
- MPO (myeloperoxidase)
- MRC1 (mannose receptor C-type 1)
- MTOR (mechanistic target of rapamycin kinase)
- MYBPC3 (myosin binding protein C3)
- NAGA (alpha-N-acetylgalactosaminidase)
- NAIP (NLR family apoptosis inhibitory protein)
- NOS2 (nitric oxide synthase 2)
- NOS3 (nitric oxide synthase 3)
- NOTCH1 (notch receptor 1)
- NOTCH3 (notch receptor 3)
- NPPB (natriuretic peptide B)
- PON1 (paraoxonase 1)
- PRKAG2 (protein kinase AMP-activated non-catalytic subunit gamma 2)
- SAR1B (secretion associated Ras related GTPase 1B)
- SELE (selectin E)
- SMPD1 (sphingomyelin phosphodiesterase 1)
- SORT1 (sortilin 1)
- SYNPO (synaptopodin)
- TNF (tumor necrosis factor)
- TNNI3 (troponin I3, cardiac type)
- TNNT2 (troponin T2, cardiac type)
- TRPC6 (transient receptor potential cation channel subfamily C member 6)
- UGT1A1 (UDP glucuronosyltransferase family 1 member A1)
- UMOD (uromodulin)
- VCAM1 (vascular cell adhesion molecule 1)
- VDR (vitamin D receptor)
- VEGFA (vascular endothelial growth factor A)
